# GOBP_POSITIVE_REGULATION_OF_SIGNAL_TRANSDUCTION_BY_P53_CLASS_MEDIATOR

Organism: Mus musculus
Source: MSigDB 2026.2.Mm, GO biological process

positive regulation of signal transduction by p53 class mediator

Members (39):
Ankrd1, Atm, Atr, Cdk5rap3, Cdkn2a, Chd5, Ddx5, Dvl2, Eef1e1, Fam193a, Hexim1, Hic1, Ing4, Kat5, Knl1, Msx1, Myc, Pdcd5, Pla2r1, Pmaip1, Pml, Ppp1r15a, Rpl11, Rpl23, Rpl26,
Rpl37, Rps15, Rps20, Rps7, Sh3glb1, Smarca4, Spred1, Spred2, Steap3, Trp53bp1, Trp73, Ubb, Zfp385a, Znhit1

Exact source: GO:1901798
